GO term: cyclic pyranopterin monophosphate synthase activity
Species: Bos taurus
Database: Gene Ontology annotations
Description: Catalysis of the reaction: (8S)-3',8-cyclo-7,8-dihydroguanosine 5'-triphosphate = cyclic pyranopterin phosphate + diphosphate.
Identifier: GO:0061799
Parent terms: is a phosphorus-oxygen lyase activity
Aspect: molecular function
Evidence codes: IBA biological aspect of ancestor; IEA electronic annotation; ISS sequence or structural similarity

Genes annotated directly (1):
- MOCS1 (molybdenum cofactor synthesis 1): enables, IEA; ISS; IBA
